# AT3G10113 (part 5 of 6)

Organism: Arabidopsis thaliana
Source: AGRIS AtRegNet

DAP-seq targets, PMID 27203113, continued:
AT5G35690, AT5G35695, AT5G35698, AT5G35710, AT5G35730, AT5G35732, AT5G35735, AT5G35753, AT5G35756, AT5G35760, AT5G35775, AT5G35777, AT5G35780, AT5G35792, AT5G35796, AT5G35798, AT5G35800, AT5G35805, AT5G35810, AT5G35860, AT5G35870, AT5G35890, AT5G35910, AT5G35914, AT5G35926,
AT5G35930, AT5G35932, AT5G35945, AT5G35960, AT5G35965, AT5G35970, AT5G35995, AT5G36000, AT5G36005, AT5G36015, AT5G36075, AT5G36080, AT5G36090, AT5G36100, AT5G36125, AT5G36130, AT5G36160, AT5G36190, AT5G36210, AT5G36226, AT5G36230, AT5G36240, AT5G36260, AT5G36270, AT5G36280,
AT5G36290, AT5G36293, AT5G36296, AT5G36297, AT5G36300, AT5G36310, AT5G36900, AT5G36903, AT5G36920, AT5G36925, AT5G36930, AT5G36935, AT5G36937, AT5G36960, AT5G36980, AT5G36990, AT5G37000, AT5G37010, AT5G37017, AT5G37030, AT5G37072, AT5G37080, AT5G37130, AT5G37140, AT5G37145,
AT5G37150, AT5G37160, AT5G37210, AT5G37240, AT5G37250, AT5G37270, AT5G37310, AT5G37330, AT5G37351, AT5G37360, AT5G37380, AT5G37381, AT5G37383, AT5G37400, AT5G37440, AT5G37442, AT5G37445, AT5G37470, AT5G37473, AT5G37474, AT5G37475, AT5G37476, AT5G37478, AT5G37480, AT5G37520,
AT5G37530, AT5G37540, AT5G37560, AT5G37610, AT5G37620, AT5G37650, AT5G37710, AT5G37740, AT5G37790, AT5G37795, AT5G37860, AT5G37870, AT5G37880, AT5G37910, AT5G37930, AT5G37940, AT5G37950, AT5G37960, AT5G37970, AT5G37990, AT5G38000, AT5G38005, AT5G38020, AT5G38030, AT5G38037,
AT5G38100, AT5G38170, AT5G38180, AT5G38192, AT5G38197, AT5G38200, AT5G38212, AT5G38220, AT5G38240, AT5G38260, AT5G38270, AT5G38275, AT5G38290, AT5G38310, AT5G38320, AT5G38340, AT5G38350, AT5G38380, AT5G38386, AT5G38396, AT5G38400, AT5G38440, AT5G38460, AT5G38510, AT5G38540,
AT5G38550, AT5G38565, AT5G38570, AT5G38600, AT5G38610, AT5G38690, AT5G38700, AT5G38705, AT5G38710, AT5G38750, AT5G38790, AT5G38810, AT5G38840, AT5G38910, AT5G38920, AT5G38930, AT5G38960, AT5G38975, AT5G38980, AT5G39000, AT5G39010, AT5G39060, AT5G39090, AT5G39095, AT5G39110,
AT5G39120, AT5G39205, AT5G39230, AT5G39240, AT5G39245, AT5G39250, AT5G39330, AT5G39380, AT5G39410, AT5G39430, AT5G39450, AT5G39460, AT5G39470, AT5G39473, AT5G39490, AT5G39493, AT5G39532, AT5G39535, AT5G39540, AT5G39570, AT5G39581, AT5G39640, AT5G39645, AT5G39670, AT5G39730,
AT5G39785, AT5G39840, AT5G39850, AT5G39870, AT5G39895, AT5G39900, AT5G39910, AT5G39920, AT5G39980, AT5G39995, AT5G40020, AT5G40040, AT5G40090, AT5G40100, AT5G40130, AT5G40150, AT5G40180, AT5G40190, AT5G40270, AT5G40275, AT5G40290, AT5G40310, AT5G40316, AT5G40320, AT5G40340,
AT5G40410, AT5G40460, AT5G40470, AT5G40490, AT5G40600, AT5G40605, AT5G40700, AT5G40710, AT5G40720, AT5G40750, AT5G40790, AT5G40800, AT5G40810, AT5G40830, AT5G40860, AT5G40900, AT5G40910, AT5G40920, AT5G40981, AT5G41050, AT5G41060, AT5G41100, AT5G41110, AT5G41120, AT5G41130,
AT5G41180, AT5G41250, AT5G41290, AT5G41300, AT5G41320, AT5G41330, AT5G41380, AT5G41400, AT5G41401, AT5G41420, AT5G41430, AT5G41450, AT5G41460, AT5G41470, AT5G41490, AT5G41494, AT5G41510, AT5G41530, AT5G41540, AT5G41550, AT5G41580, AT5G41590, AT5G41614, AT5G41630, AT5G41640,
AT5G41660, AT5G41685, AT5G41690, AT5G41710, AT5G41720, AT5G41730, AT5G41755, AT5G41774, AT5G41800, AT5G41810, AT5G41835, AT5G41850, AT5G41890, AT5G41940, AT5G42000, AT5G42010, AT5G42053, AT5G42146, AT5G42170, AT5G42190, AT5G42203, AT5G42223, AT5G42232, AT5G42235, AT5G42310,
AT5G42320, AT5G42330, AT5G42350, AT5G42370, AT5G42410, AT5G42420, AT5G42450, AT5G42460, AT5G42470, AT5G42510, AT5G42530, AT5G42560, AT5G42591, AT5G42610, AT5G42635, AT5G42640, AT5G42645, AT5G42660, AT5G42670, AT5G42677, AT5G42690, AT5G42720, AT5G42740, AT5G42760, AT5G42785,
AT5G42825, AT5G42840, AT5G42850, AT5G42860, AT5G42930, AT5G42955, AT5G42957, AT5G43000, AT5G43035, AT5G43065, AT5G43066, AT5G43105, AT5G43120, AT5G43150, AT5G43175, AT5G43180, AT5G43185, AT5G43211, AT5G43230, AT5G43260, AT5G43390, AT5G43401, AT5G43403, AT5G43405, AT5G43410,
AT5G43420, AT5G43440, AT5G43460, AT5G43520, AT5G43530, AT5G43535, AT5G43540, AT5G43550, AT5G43560, AT5G43570, AT5G43640, AT5G43680, AT5G43710, AT5G43740, AT5G43745, AT5G43755, AT5G43770, AT5G43790, AT5G43822, AT5G43830, AT5G43920, AT5G43930, AT5G43950, AT5G44005, AT5G44010,
AT5G44020, AT5G44060, AT5G44065, AT5G44080, AT5G44090, AT5G44150, AT5G44220, AT5G44250, AT5G44260, AT5G44286, AT5G44290, AT5G44310, AT5G44360, AT5G44390, AT5G44400, AT5G44417, AT5G44470, AT5G44495, AT5G44500, AT5G44530, AT5G44540, AT5G44550, AT5G44562, AT5G44565, AT5G44568,
AT5G44570, AT5G44572, AT5G44574, AT5G44578, AT5G44580, AT5G44582, AT5G44585, AT5G44590, AT5G44600, AT5G44660, AT5G44680, AT5G44690, AT5G44705, AT5G44730, AT5G44760, AT5G44820, AT5G44830, AT5G44840, AT5G44860, AT5G44900, AT5G44910, AT5G44950, AT5G44960, AT5G44973, AT5G44990,
AT5G45030, AT5G45085, AT5G45095, AT5G45113, AT5G45120, AT5G45180, AT5G45190, AT5G45200, AT5G45210, AT5G45220, AT5G45230, AT5G45240, AT5G45275, AT5G45276, AT5G45280, AT5G45310, AT5G45320, AT5G45350, AT5G45428, AT5G45430, AT5G45440, AT5G45450, AT5G45460, AT5G45500, AT5G45510,
AT5G45520, AT5G45530, AT5G45560, AT5G45580, AT5G45620, AT5G45630, AT5G45640, AT5G45650, AT5G45660, AT5G45690, AT5G45700, AT5G45715, AT5G45760, AT5G45780, AT5G45790, AT5G45840, AT5G45850, AT5G45950, AT5G45960, AT5G45973, AT5G46010, AT5G46013, AT5G46020, AT5G46025, AT5G46040,
AT5G46060, AT5G46120, AT5G46130, AT5G46160, AT5G46170, AT5G46230, AT5G46260, AT5G46310, AT5G46320, AT5G46430, AT5G46440, AT5G46450, AT5G46460, AT5G46490, AT5G46510, AT5G46520, AT5G46530, AT5G46560, AT5G46580, AT5G46595, AT5G46600, AT5G46610, AT5G46640, AT5G46645, AT5G46660,
AT5G46710, AT5G46720, AT5G46810, AT5G46820, AT5G46840, AT5G46871, AT5G46873, AT5G46875, AT5G46890, AT5G46900, AT5G46910, AT5G46930, AT5G46950, AT5G46970, AT5G47000, AT5G47020, AT5G47050, AT5G47060, AT5G47070, AT5G47090, AT5G47130, AT5G47150, AT5G47160, AT5G47170, AT5G47225,
AT5G47229, AT5G47290, AT5G47300, AT5G47306, AT5G47330, AT5G47340, AT5G47350, AT5G47390, AT5G47420, AT5G47435, AT5G47445, AT5G47510, AT5G47530, AT5G47550, AT5G47690, AT5G47818, AT5G47830, AT5G47928, AT5G47930, AT5G47950, AT5G47980, AT5G48020, AT5G48060, AT5G48110, AT5G48140,
AT5G48175, AT5G48240, AT5G48270, AT5G48310, AT5G48320, AT5G48385, AT5G48420, AT5G48460, AT5G48465, AT5G48480, AT5G48490, AT5G48500, AT5G48510, AT5G48515, AT5G48560, AT5G48570, AT5G48590, AT5G48595, AT5G48655, AT5G48680, AT5G48710, AT5G48730, AT5G48750, AT5G48760, AT5G48800,
AT5G48900, AT5G49015, AT5G49040, AT5G49090, AT5G49100, AT5G49110, AT5G49120, AT5G49130, AT5G49138, AT5G49152, AT5G49170, AT5G49215, AT5G49260, AT5G49280, AT5G49334, AT5G49380, AT5G49390, AT5G49410, AT5G49420, AT5G49430, AT5G49448, AT5G49465, AT5G49500, AT5G49525, AT5G49530,
AT5G49555, AT5G49600, AT5G49610, AT5G49640, AT5G49665, AT5G49680, AT5G49690, AT5G49750, AT5G49760, AT5G49770, AT5G49780, AT5G49800, AT5G49850, AT5G49860, AT5G49900, AT5G49950, AT5G49960, AT5G50000, AT5G50010, AT5G50011, AT5G50012, AT5G50020, AT5G50040, AT5G50050, AT5G50060,
AT5G50070, AT5G50100, AT5G50111, AT5G50115, AT5G50120, AT5G50130, AT5G50140, AT5G50150, AT5G50170, AT5G50175, AT5G50290, AT5G50310, AT5G50335, AT5G50345, AT5G50350, AT5G50360, AT5G50361, AT5G50370, AT5G50423, AT5G50450, AT5G50460, AT5G50500, AT5G50740, AT5G50760, AT5G50840,
AT5G50860, AT5G50880, AT5G50910, AT5G50915, AT5G50930, AT5G50940, AT5G50990, AT5G51055, AT5G51080, AT5G51090, AT5G51105, AT5G51180, AT5G51190, AT5G51280, AT5G51310, AT5G51380, AT5G51390, AT5G51410, AT5G51420, AT5G51470, AT5G51490, AT5G51500, AT5G51530, AT5G51570, AT5G51580,
AT5G51590, AT5G51630, AT5G51650, AT5G51680, AT5G51740, AT5G51780, AT5G51790, AT5G51795, AT5G51800, AT5G51812, AT5G51840, AT5G51845, AT5G51880, AT5G51930, AT5G51950, AT5G51960, AT5G52010, AT5G52020, AT5G52050, AT5G52055, AT5G52065, AT5G52067, AT5G52070, AT5G52130, AT5G52140,
AT5G52145, AT5G52150, AT5G52270, AT5G52272, AT5G52280, AT5G52330, AT5G52380, AT5G52390, AT5G52410, AT5G52415, AT5G52450, AT5G52500, AT5G52530, AT5G52540, AT5G52670, AT5G52690, AT5G52710, AT5G52730, AT5G52750, AT5G52770, AT5G52820, AT5G52840, AT5G52880, AT5G52882, AT5G52890,
AT5G52901, AT5G52940, AT5G52950, AT5G52970, AT5G52975, AT5G53010, AT5G53030, AT5G53048, AT5G53110, AT5G53135, AT5G53140, AT5G53144, AT5G53150, AT5G53205, AT5G53410, AT5G53420, AT5G53451, AT5G53480, AT5G53486, AT5G53490, AT5G53500, AT5G53540, AT5G53588, AT5G53590, AT5G53592,
AT5G53610, AT5G53620, AT5G53635, AT5G53700, AT5G53710, AT5G53740, AT5G53750, AT5G53770, AT5G53775, AT5G53815, AT5G53830, AT5G53880, AT5G53900, AT5G53905, AT5G53920, AT5G53940, AT5G53960, AT5G53990, AT5G54000, AT5G54010, AT5G54030, AT5G54045, AT5G54067, AT5G54130, AT5G54145,
AT5G54150, AT5G54170, AT5G54200, AT5G54215, AT5G54220, AT5G54240, AT5G54300, AT5G54320, AT5G54340, AT5G54350, AT5G54360, AT5G54365, AT5G54370, AT5G54400, AT5G54410, AT5G54420, AT5G54450, AT5G54460, AT5G54480, AT5G54520, AT5G54530, AT5G54540, AT5G54560, AT5G54569, AT5G54585,
AT5G54620, AT5G54661, AT5G54700, AT5G54760, AT5G54790, AT5G54830, AT5G54865, AT5G54870, AT5G54930, AT5G54980, AT5G54990, AT5G55040, AT5G55050, AT5G55055, AT5G55056, AT5G55070, AT5G55125, AT5G55270, AT5G55290, AT5G55340, AT5G55400, AT5G55410, AT5G55430, AT5G55460, AT5G55505,
AT5G55508, AT5G55530, AT5G55550, AT5G55560, AT5G55620, AT5G55640, AT5G55650, AT5G55660, AT5G55670, AT5G55720, AT5G55770, AT5G55780, AT5G55855, AT5G55856, AT5G55860, AT5G55875, AT5G55890, AT5G55893, AT5G55896, AT5G55900, AT5G55970, AT5G56050, AT5G56060, AT5G56100, AT5G56140,
AT5G56190, AT5G56200, AT5G56240, AT5G56260, AT5G56310, AT5G56350, AT5G56365, AT5G56368, AT5G56369, AT5G56390, AT5G56400, AT5G56410, AT5G56430, AT5G56460, AT5G56480, AT5G56520, AT5G56530, AT5G56570, AT5G56610, AT5G56700, AT5G56830, AT5G56840, AT5G56850, AT5G56865, AT5G56890,
AT5G56900, AT5G56920, AT5G56960, AT5G56975, AT5G56980, AT5G57000, AT5G57010, AT5G57040, AT5G57060, AT5G57070, AT5G57080, AT5G57100, AT5G57120, AT5G57123, AT5G57126, AT5G57130, AT5G57150, AT5G57170, AT5G57200, AT5G57210, AT5G57230, AT5G57290, AT5G57330, AT5G57340, AT5G57345,
AT5G57370, AT5G57391, AT5G57400, AT5G57410, AT5G57480, AT5G57500, AT5G57510, AT5G57565, AT5G57567, AT5G57625, AT5G57650, AT5G57655, AT5G57670, AT5G57785, AT5G57790, AT5G58005, AT5G58120, AT5G58400, AT5G58410, AT5G58420, AT5G58495, AT5G58510, AT5G58530, AT5G58595, AT5G58620,
AT5G58660, AT5G58790, AT5G58810, AT5G58820, AT5G58830, AT5G58840, AT5G58900, AT5G58950, AT5G59000, AT5G59020, AT5G59050, AT5G59080, AT5G59100, AT5G59110, AT5G59130, AT5G59170, AT5G59190, AT5G59250, AT5G59260, AT5G59305, AT5G59350, AT5G59360, AT5G59410, AT5G59450, AT5G59480,
AT5G59490, AT5G59500, AT5G59530, AT5G59660, AT5G59662, AT5G59670, AT5G59680, AT5G59760, AT5G59770, AT5G59790, AT5G59930, AT5G59950, AT5G59990, AT5G60000, AT5G60050, AT5G60140, AT5G60142, AT5G60170, AT5G60190, AT5G60250, AT5G60260, AT5G60310, AT5G60370, AT5G60380, AT5G60390,
AT5G60430, AT5G60460, AT5G60470, AT5G60553, AT5G60580, AT5G60590, AT5G60615, AT5G60650, AT5G60680, AT5G60700, AT5G60710, AT5G60720, AT5G60750, AT5G60760, AT5G60800, AT5G60805, AT5G60840, AT5G60940, AT5G60966, AT5G60978, AT5G61040, AT5G61110, AT5G61120, AT5G61140, AT5G61190,
AT5G61200, AT5G61240, AT5G61280, AT5G61290, AT5G61350, AT5G61390, AT5G61450, AT5G61470, AT5G61570, AT5G61590, AT5G61610, AT5G61620, AT5G61630, AT5G61660, AT5G61670, AT5G61680, AT5G61710, AT5G61720, AT5G61830, AT5G61865, AT5G61890, AT5G61910, AT5G61950, AT5G61970, AT5G61990,
AT5G62030, AT5G62110, AT5G62130, AT5G62240, AT5G62260, AT5G62280, AT5G62290, AT5G62300, AT5G62330, AT5G62340, AT5G62350, AT5G62360, AT5G62370, AT5G62420, AT5G62440, AT5G62460, AT5G62560, AT5G62576, AT5G62580, AT5G62623, AT5G62627, AT5G62720, AT5G62730, AT5G62750, AT5G62760,
AT5G62830, AT5G62860, AT5G62865, AT5G62900, AT5G62910, AT5G62950, AT5G63040, AT5G63060, AT5G63070, AT5G63087, AT5G63150, AT5G63190, AT5G63200, AT5G63220, AT5G63225, AT5G63230, AT5G63250, AT5G63280, AT5G63290, AT5G63340, AT5G63350, AT5G63480, AT5G63490, AT5G63500, AT5G63520,
AT5G63620, AT5G63640, AT5G63690, AT5G63700, AT5G63710, AT5G63740, AT5G63820, AT5G63930, AT5G63940, AT5G63952, AT5G63990, AT5G64010, AT5G64030, AT5G64110, AT5G64120, AT5G64130, AT5G64220, AT5G64230, AT5G64250, AT5G64341, AT5G64342, AT5G64343, AT5G64395, AT5G64400, AT5G64401,
AT5G64420, AT5G64430, AT5G64450, AT5G64550, AT5G64552, AT5G64572, AT5G64590, AT5G64600, AT5G64690, AT5G64730, AT5G64735, AT5G64850, AT5G64880, AT5G64910, AT5G65040, AT5G65100, AT5G65130, AT5G65166, AT5G65207, AT5G65220, AT5G65240, AT5G65274, AT5G65300, AT5G65305, AT5G65340,
AT5G65380, AT5G65480, AT5G65500, AT5G65580, AT5G65600, AT5G65660, AT5G65676, AT5G65687, AT5G65850, AT5G65860, AT5G65880, AT5G65910, AT5G65920, AT5G65925, AT5G65960, AT5G66053, AT5G66070, AT5G66080, AT5G66260, AT5G66290, AT5G66310, AT5G66370, AT5G66430, AT5G66440, AT5G66470,
AT5G66530, AT5G66560, AT5G66562, AT5G66564, AT5G66580, AT5G66607, AT5G66650, AT5G66658, AT5G66675, AT5G66710, AT5G66740, AT5G66790, AT5G66800, AT5G66816, AT5G66820, AT5G66840, AT5G66890, AT5G66930, AT5G66950, AT5G66960, AT5G67050, AT5G67120, AT5G67245, AT5G67290, AT5G67340,
AT5G67390, AT5G67411, AT5G67620, AT5MAT, ATA27, AtATG18a, ATATH8, ATAUX2-11, ATB BETA, ATB' ALPHA, ATB' DELTA, ATBFRUCT1, ATBRXL2, ATC, ATCAD4, AtCDC48B, ATCES1, ATCHX1, ATCHX5, ATCHX8, ATCRT1, ATCSLA09, ATCSLA15, ATCSLB05, ATCTH,
ATDOF4.2, ATE1, ATERDJ3A, ATG12A, ATG13, ATG18G, ATG2, ATG3, ATG8B, ATG8D, ATGA2OX1, ATGA2OX3, ATH1, ATHAL3B, ATHB13, ATHM2, ATHM3, ATI1, ATI2, ATIM, AtIPCS2, AtIPCS3, ATJ1, ATJ6, ATK1,
ATK3, ATK4, ATK5, ATKRS-1, ATL15, ATL2, ATL4, ATL4H, ATL5, ATL63, ATL8, ATL9, ATM, ATM1, ATM2, ATMAK3, ATMAP4K ALPHA1, ATML1, ATMPK8, ATMS1, AtMT4b, AtMYB103, ATMYC1, ATNTH1, ATOBGM,
ATOEP16-2, ATOZI1, ATP-PRT2, ATPC1, ATPD, ATPI4K ALPHA, ATPMEPCRB, ATPMEPCRC, ATPMEPCRD, AtPOT1a, AtPOT1b, ATPXG2, ATR, ATRER1C1, ATRPAC42, ATRX, AtRZ-1c, ATS1, ATS3, AtS40-3, ATSAC1, ATSAC1B, ATSDI1, ATSIK, ATSPO11-1,
AtSPO22, ATSPS4F, ATSRL1, ATSTE24, ATSYP24, ATSYTF, ATTPS6, ATU2AF35A, ATX1, ATX2, ATXR2, ATXR6, ATZW10, AUF1, AUF2, AUG5, AUG6, AUL1, AUR1, AUR2, AUR3, AUX1, AVA-P2, AVA-P4, AVP1,
AXR1, AXR3, AXS1, AXS2, AZG1, AZG2, AZI1, B ALPHA, B120, B160, B70, BAG2, BAG3, BAG6, BAG7, BAK1, BAM1, BAM4, BAM6, BAM7, BAP1, BARS1, BAS, BAS1, BASS2,
BAT1, BAT5, BBD1, BBM, BBX12, BBX13, BBX14, BBX15, BBX17, BBX18, BBX19, BBX21, BBX26, BBX27, BBX28, BBX29, BBX31, BBX8, BCA3, BCA4, BCAT-1, BCAT-2, BCAT3, BCAT4, BCCP2,
BCP1, BEE1, BEE2, BEE3, BEH3, BEL1, BET10, BET9, BETA-TIP, BETA-VPE, BETAG4, BFT, BG3, BG5, BGAL1, BGAL10, BGAL12, BGAL15, BGAL16, BGAL17, BGAL2, BGAL4, BGAL5, BGAL7, BGAL8,
BGL2, BGLU1, BGLU10, BGLU14, BGLU16, BGLU17, BGLU18, BGLU19, BGLU21, BGLU22, BGLU24, BGLU27, BGLU28, BGLU29, BGLU31, BGLU32, BGLU33, BGLU34, BGLU36, BGLU40, BGLU41, BGLU42, BGLU43, BGLU44, BGLU45,
BGLU46, BGLU6, BGLU8, BGLU9, bHLH071, bHLH093, BHLH100, BHLH101, bHLH121, BHLH32, bHLH34, bHLH39, BHLH92, BI1, BIG, BIGYIN, BIK1, BIM1, BIM3, BIO1, BIP1, BIR1, BIR6, BKI1, BLH1,
BLH2, BLH3, BLH4, BLH5, BLH6, BLH7, BLOS1, BLOS2, BME3, BNQ2, BOA, BON2, BON3, BOP1, BOP2, BOR1, BOR4, BOR5, BPA1, BPC1, BPC2, BPC3, BPC5, BPEp, BPG2,
BPM4, BPM6, BPS1, BPS3, BR6OX2, BRC1, BRCC36A, BRD4, BRG1, BRG2, BRG3, BRH1, BRI1, BRK1, BRL1, BRL3, BRU6, BRX, BRXL1, BS1, BSK1, BSK10, BSK11, BSK2, BSK5,
BSK6, BSK8, BSL1, BSL3, BSMT1, BST1, BSU1, BT1, BT2, BT4, BTI2, BTS, BUB3.1, BUB3.2, BUD2, BUG22, BXL2, bZIP, bZIP1, BZIP17, bZIP19, bZIP2, bZIP23, BZIP24, BZIP25,
BZIP27, BZIP28, BZIP34, bZIP4, bZIP42, bZIP44, bZIP48, BZIP49, bZIP5, BZIP53, bZIP58, bZIP6, BZIP60, BZIP61, bZIP68, bZIP75, BZIP9, BZO1, BZO2H3, BZS1, c-NAD-MDH1, c-NAD-MDH2, c-NAD-MDH3, C/VIF1, C/VIF2,
C2, C4H, CAB1, CAC2, CAD1, CAD5, CAF1, CAF2, CAK4, CALS1, CalS7, CAM4, CAM5, CAM7, CAM8, CAMBP25, CAMS1, Cand1, Cand3, Cand6, Cand8, CAO, CARAB-AK-LYS, CARB, CASP,
CASP3, CASP5, CAT1, CAT2, CAT3, CAT6, CAT9, CAX1, CAX11, CAX2, CAX3, CAX5, CAX7, CB5-A, CB5-C, CB5-D, CB5-E, CBF1, CBF2, CBF4, CBL, CBL1, CBL2, CBL3, CBL8,
CBL9, CBP20, CBP60G, CBSX3, CBSX6, CCB3, CCB4, CCC1, CCD7, CCD8, CcdA, CCH, CCL, CCoAOMT1, CCP1, CCP2, CCR1, CCR2, CCR3, CCT, CCT1, CDA1, CDC2, CDC20.3, CDC27a,
cdc2cAt, CDC48, CDC48B, CDC48C, CDC6, CDF1, CDF3, CDKB1;1, CDKB1;2, CDKB2;2, CDKC;1, CDKD1;3, CDKE;1, CDL1, CDPK1, CDPK9, CDPMEK, CDR1, CDS1, CDS2, CDS4, CDS5, CDT1A, CDT1B, CEF,
CEJ1, CEL3, CEL5, CENP-C, CEP2, CEP3, CER1, CER10, CER2, CER3, CES101, CESA5, CESA6, CEV1, CF9, CFIM-25, CFM2, CGL1, CH1, CHAL, CHIA, ChiC, CHIL, CHL, CHR1,
CHR11, CHR17, CHR18, CHR34, CHR38, CHR4, CHR40, CHR5, CHUP1, CHX10, CHX11, CHX12, CHX15, CHX16, CHX17, CHX18, CHX21, CHX24, CHX26, CHX27, CHX4, CIA2, cICDH, CID12, CID13,
CID3, CID4, CID6, CID9, CIL, CINV1, CINV2, CIP111, CIP4, CIP7, CIPK1, CIPK12, CIPK15, CIPK16, CIPK17, CIPK18, CIPK19, CIPK20, CIPK21, CIPK23, CIPK25, CIPK26, CIPK4, CIPK5, CIPK7,
CIPK8, CIPK9, CKA2, CKB1, CKB3, CKB4, CKI1, ckl5, ckl7, ckl8, CKS2, CKX1, CKX2, CKX3, CKX4, CKX5, CLA1, CLC-A, CLC-B, CLC-C, CLC-F, CLE11, CLE12, CLE14, CLE16,
CLE18, CLE19, CLE2, CLE22, CLE26, CLE27, CLE4, CLE40, CLE41, CLE43, CLE45, CLE5, CLE6, CLE7, CLE8, CLF, CLH2, CLL2, CLO4, CLPB2, CLPC1, CLPP5, CLT2, CLT3, CLUB,
CLV1, CLV3, CM1, CM3, CML23, CML38, CML43, CMPG2, CMT1, CMT2, CMT3, CNGC12, CNGC14, CNGC15, CNGC17, CNGC3, CNGC5, CNGC6, CNGC8, CNI1, COBL11, COBL2, COBL8, COL5, COL9,
COP1, COPT2, COPT3, COQ3, COR15A, COR15B, COR27, COR314-TM2, COR413-PM1, COR413-PM2, COR47, CORI3, COW1, COX10, COX19-2, COX6B, CP1, CP29, CP31B, CPD, CPISCA, CPK13, CPK15, CPK16, CPK17,
CPK18, CPK19, CPK2, CPK21, CPK22, CPK23, CPK27, CPK29, CPK30, CPK31, CPK32, CPK33, CPK4, CPK5, CPL1, CPL3, CPN20, CPN60B, CPNIFS, CPSF30, CPSRP54, cPT4, cPT5, CPUORF47, CPZ,
CRA1, CRC, CRCK1, CRCK2, CRCK3, CRD1, CRF1, CRF10, CRF11, CRF12, CRF2, CRF3, CRF4, CRF5, CRF6, CRF7, CRF9, CRK, CRK1, CRK10, CRK13, CRK14, CRK16, CRK19, CRK2,
CRK25, CRK26, CRK3, CRK32, CRK33, CRK38, CRK39, CRK4, CRK41, CRK42, CRLK1, CRLK2, CRN, CRR42, CRR7, CRT1, CRT1a, CRTISO, CRU3, CRY1, CRY2, CSD1, CSD2, CSLA01, CSLA02,
CSLA10, CSLA11, CSLB02, CSLB03, CSLC12, CSLD2, CSLD3, CSLD6, CSLE1, CSLG1, CSLG2, CSLG3, CSN5A, CSN5B, CSN6A, CSP41A, CSR1, CSTF64, CSTF77, CSY2, CSY3, CSY5, CTC1, CTEXP, CTF18,
CTF2B, CTF7, CuAO1, CUC1, CUC2, CUC3, CUE1, CUL2, CVP2, CW14, CW7, CW9, cwINV4, cwINV6, CWLP, CXE16, CXIP2, CXXS1, CYB-1, CYC3B, CYCA1;1, CYCA1;2, CYCA2;1, CYCA2;3, CYCA3;1,
CYCA3;4, CYCB1;1, CYCB1;4, CYCB2;3, CYCB3;1, CYCD2;1, CYCD3;1, CYCD3;2, CYCD3;3, CYCD4;1, CYCD4;2, CYCD5;1, CYCD6;1, CYCD7;1, CYCH;1, CYCJ18, CYCP2;1, cycp3;1, CYCP4;1, CYCP4;2, CYCP4;3, CYCT1;1, CYCT1;3, CYL1, CYN,
CYP38, CYP5, CYP51G1, CYP51G2, CYP59, CYP702A1, CYP702A2, CYP702A3, CYP702A4P, CYP702A5, CYP702A6, CYP705A1, CYP705A13, CYP705A16, CYP705A19, CYP705A2, CYP705A22, CYP705A24, CYP705A25, CYP705A27, CYP705A3, CYP705A32, CYP705A4, CYP705A5, CYP706A1,
CYP706A3, CYP706A4, CYP706A6, CYP707A1, CYP707A2, CYP707A3, CYP707A4, CYP708A1, CYP708A2, CYP708A3, CYP709B1, CYP709B3, CYP71, CYP710A1, CYP710A3, CYP710A4, CYP712A1, CYP714A2, CYP715A1, CYP716A1, CYP716A2, CYP718, CYP71A12, CYP71A14, CYP71A15,
CYP71A19, CYP71A20, CYP71A22, CYP71A24, CYP71A25, CYP71A27, CYP71B11, CYP71B12, CYP71B13, CYP71B14, CYP71B19, CYP71B2, CYP71B20, CYP71B22, CYP71B25, CYP71B26, CYP71B27, CYP71B28, CYP71B3, CYP71B35, CYP71B38, CYP71B4, CYP71B5, CYP71B6, CYP71B7,
CYP71B8, CYP722A1, CYP724A1, CYP72A10, CYP72A14, CYP735A1, CYP735A2, CYP76C1, CYP76C2, CYP76C4, CYP76C5, CYP76C6, CYP76G1, CYP77A9, CYP78A10, CYP78A5, CYP78A7, CYP78A8, CYP78A9, CYP79B2, CYP79B3, CYP79C1, CYP81D1, CYP81D11, CYP81D2,
CYP81D5, CYP81D6, CYP81F2, CYP81F3, CYP82G1, CYP83A1, CYP83B1, CYP86A1, CYP86A4, CYP86A7, CYP86A8, CYP86B1, CYP86C1, CYP86C4, CYP87A2, CYP88A3, CYP89A2, CYP89A5, CYP89A6, CYP89A9, CYP94B1, CYP94B3, CYP94C1, CYP94D1, CYP94D2,
CYP96A10, CYP96A11, CYP96A14P, CYP96A15, CYP96A4, CYP96A5, CYP96A8, CYP96A9, CYS2, CYSB, CYSD1, CYT1, CYTC-2, CYTC6A, CZF1, D27, D6PK, DA1, DAA1, DABB1, DAC, DAD1, DAD2, DAG1, DAN1,
DAR2, DAR6, DAW1, DAYSLEEPER, DAZ2, DCAF1, DCF, DCL1, DCL2, DCL4, DCP2, DCP5-L, DD18, DD46, DDB1A, DDB1B, DDB2, DDF1, ddf2, DEAR2, DEAR3, DECOY, DEG1, DEG11, DEG12,
DEG2, DEG3, DEG4, DEG7, DEG8, DEK1, DEL2, DEL3, DEP, DER1, DER2.2, DET1, DET2, DEX1, DFB, DFC, DFL1, DFL2, DG1, DGAT3, DGD1, DGK3, DGK5, DGK6, DGR2,
DHDPS2, DHS, DHS1, DI21, DIC2, DIC3, DIM1A, DIM1B, DIN10, DIN11, DIN2, DIP2, DIR5, DIR6, DIS2, DiT2.2, DL1, DL1B, DL1E, DL3, DMC1, DME, DML3, DMP2, DMR6,
DMS11, DMT2, DND1, DNF, DOF2, DOF2.4, DOF4.3, DOF4.4, DOF4.5, DOF4.7, DOF6, DOG1, DOR, DOT4, DPA4, DPB, DPB2, DPBF2, DPE1, DPE2, DPMS2, DRB2, DRD1, DREB1A, DREB26,
DREB2A, DREB2B, DREB2C, DRG1, DRIP2, DRP3A, DRP3B, DRP4A, DRP4B, DRP4C, DRP4D, DRP5A, DRT100, DSI-1VOC, DSS1(I), DTX1, DTX35, DUF 10, DUF8, DUR, DWA1, DWA3, DWF1, DWF4, DXPS1,
DYL1, E1 ALPHA, E12A11, E13L3, E2F3, EARLI1, EB1a, EB1C, EBF1, EBF2, EBS, EBS1, EC1.5, ECA3, ECA4, ECH2, ECI1, ECIP1, ECS1, ECT11, ECT2, ECT4, ECT5, ECT6, ECT7,
ECT8, ECT9, EDA1, EDA10, EDA11, EDA12, EDA14, EDA16, EDA18, EDA2, EDA21, EDA24, EDA25, EDA30, EDA34, EDA35, EDA36, EDA4, EDA40, EDA5, EDA6, EDL3, EDM2, eEF-1Bb1, EER4,
EER5, EFE, EGL3, EGY1, EHB1, EHD1, EHD2, EICBP.B, EID1, EIF2, EIF2 BETA, EIF3A, EIF3B-2, EIF4A-2, EIF4A-III, EIF4A1, EIF4B2, eIF4E3, eIF6A, eIF6B, eIFiso4G2, EIL1, EIL2, EIN2, EIN3,
EIR1, ELC-Like, ELF3, ELF4, ELF4-L2, ELF4-L3, ELF4-L4, ELF5, ELF5A-1, ELF6, ELF7, ELF8, ELI3-1, ELI3-2, ELIP1, ELO3, ELP, ELP1, EM1, EMB1030, emb1129, EMB1135, emb1138, emb1187, emb1211,
emb1220, EMB1241, EMB1270, emb1273, emb1345, emb1379, emb1427, emb1441, EMB1444, EMB1586, EMB1674, emb1688, EMB1789, emb1796, EMB1895, emb1967, EMB1968, EMB2016, emb2076, EMB2107, emb2204, EMB2247, EMB2296, emb2386, emb2394,
emb2410, emb2411, emb2444, emb2458, EMB2656, EMB2730, emb2734, emb2738, emb2746, EMB2754, EMB2756, EMB2759, EMB2762, EMB2763, EMB2765, EMB2771, EMB2773, EMB2775, EMB2785, EMB2786, EMB2788, EMB2795, EMB2804, EMB2813, EMB2816,
EMB2820, EMB3006, EMB3103, EMB3108, EMB3111, EMB3113, EMB3126, EMB3127, EMB3131, EMB3137, EMB3142, EMB3144, EMB3147, EMB976, EME1A, EME1B, EMF1, EMF2, EML1, EML2, EML3, ENGase85B, ENOC, ENODL1, ENODL12,
ENODL14, ENODL16, ENODL22, ENODL3, ENODL5, ENODL9, ENP, ENT4, ENT7, EP1, EPF1, EPF2, EPR1, ER, ERA1, ERCC1, ERD10, ERD15, ERD3, ERD4, ERD5, ERD6, ERD7, ERF-1, ERF1,
ERF10, ERF104, ERF11, ERF110, ERF12, ERF13, ERF14, ERF15, ERF2, ERF3, ERF38, ERF4, ERF53, ERF6, ERF8, ERF9, ERMO2, ERO1, ERO2, ERS2, Erv1, ESC, ESE2, ESE3, ESK1,
ESL1, ESM1, ESP, ESR1, ETC1, ETC2, ETG1, ETO1, ETP2, ETR1, ETR2, ETT, EULS3, EXGT-A3, EXL2, EXL3, EXL4, EXL5, EXL6, EXL7, EXLA1, EXLA3, EXLB1, EXO70A1, EXO70A3,
EXO70D1, EXO70E1, EXO70F1, EXO70G1, EXO70H2, EXO70H3, EXO70H5, EXO70H7, EXP26, EXPA1, EXPA10, EXPA11, EXPA12, EXPA13, EXPA14, EXPA15, EXPA16, EXPA17, EXPA19, EXPA2, EXPA21, EXPA23, EXPA24, EXPA25, EXPA4,
EXPA5, EXPA6, EXPA7, EXPA9, EXPB1, EXPB4, EXPB5, EXT12, EXT13, EXT3, EXT4, EXT6, F2KP, F3H, F8H, FAAH, FAB1B, FAB1C, FAB1D, FAD2, FAD3, FAD5, FAD6, FAF2, FAF4,
FAH1, FAH2, FAMT, FANCM, FAO3, FAP2, FAR1, FAR4, FAR5, FAR6, FAR7, FAR8, FAS1, FAS2, FAS4, FATB, FBA4, FBA5, FBA6, FBA7, FBA8, FBD1, FBH2, FBH4, FBP,
FBR12, FBS1, FBS2, FBS3, FBW2, FCA, FD, FD3, FD4, FDH, FDM2, FDM4, FEI1, FEI2, FER, FER1, FER4, Fes1B, FEZ, FH19, FH3, FH4, FH6, FHL, FHY1,
FIB, FIB2, FIB4, FIM1, FIO1, FIP1, FIP37, FK, FKBP13, FKD1, FKF1, FLA10, FLA12, FLA15, FLA17, FLA18, FLA2, FLA5, FLA7, FLA8, FLN1, FLOT1, FLP, FLP1, FLR1,
FLS1, FLS2, FLS4, FLS5, FMA, FMO, FMO GS-OX1, FMO GS-OX2, FMO GS-OX3, FMO GS-OX4, FMO1, FNR2, FOLB3, FP6, FPA, FPF1, FQR1, FRA8, FRB1, FRD3, FRK1, FRO1, FRO2, FRO3, FRO4,
FRO5, FRO6, FRO8, FRS10, FRS2, FRUCT5, FSD1, FSD2, FT, FTRA1, FTRA2, FTSH1, ftsh10, ftsh3, ftsh4, FTSH6, FTSZ1-1, FTSZ2-2, FU, FUC95A, FUM2, FUR1, FUS5, FUS6, FUS9,
FUT11, FUT12, FUT13, FUT3, FUT4, FUT5, FUT9, FVE, FWA, FYD, FYPP1, FZR2, FZR3, G1, G18E, G2484-1, G3Pp1, G3Pp5, G6PD2, G6PD5, G6PD6, GA1, GA2, GA20OX1, GA20OX2,
GA20OX3, GA2OX2, GA2OX4, GA2OX6, GA2OX8, GA3OX1, GA3OX2, GA3OX3, GAD, GAD2, GAD4, GAD5, GAE4, GAE5, GAE6, GALK, GALS1, GALS3, GALT1, GAMMA CAL2, GAMMA-ADAPTIN 1, GAMMA-TIP, GAMMA-VPE, GAMT1, GAMT2,
GAPB, GAPCP-1, GAS41, GASA1, GASA2, GASA3, GASA4, GASA5, GASA6, GATA1, GATA11, GATA12, GATA13, GATA2, GATA20, GATA26, GATA27, GATA29, GATA3, GATA4, GATA5, GATA9, GATB, GATL2, GATL3,
GATL6, GATL7, GAUT10, GAUT15, GAUT7, GB2, GBF1, GBF6, GC1, GC4, GCL1, GCN2, GCS1, GCT, GDH2, GDH3, GDPD2, GDPD3, GDU1, GDU2, GDU3, GDU4, GDU5, GDU6, GDU7,
GEK1, GEM, GER3, GEX1, GEX2, GEX3, GFA2, GGH1, GGH2, GGH3, GGP1, GGPS1, GGPS4, GGR, GGT1, GGT2, GH3.17, GH3.3, GH3.4, GH9A4, GH9B11, GH9B12, GH9B13, GH9B14, GH9B15,
GH9B17, GH9B18, GH9B5, GH9B6, GH9B9, GH9C2, GH9C3, GHS1, GI, GID1C, GIK, GILP, GILT, GIP2, GIS2, GL22, GL3, GLA1, GLC, GlcNAc1pUT1, GLDP1, GLE1, GLIP1, GLIP2, GLIP5,
GLIP7, GLK2, GLL22, GLN1.3, GLN1;4, GLP4, GLP6, GLP9, GLR1.1, GLR2, GLR2.1, GLR2.2, GLR2.3, GLR2.4, GLR2.5, GLR2.7, GLR2.9, GLR3.5, GLR3.6, GLTP1, GLTP2, GLTP3, GLU1, GLU2, GLUR2
